Carbon metabolism
Homo sapiens, miEAA, miRPathDB KEGG mature

microRNAs (11):
- hsa-miR-125a-5p
- hsa-miR-125b-5p
- hsa-miR-1260b
- hsa-miR-200a-5p
- hsa-miR-200b-5p
- hsa-miR-3134
- hsa-miR-483-3p
- hsa-miR-484
- hsa-miR-615-3p
- hsa-miR-6733-3p
- hsa-miR-7114-5p
